# multiple synostoses syndrome 3

Organism: Xenopus laevis
Source: Alliance of Genome Resources disease annotations
Evidence codes: IEA electronic annotation

A multiple synostoses syndrome that is characterized by multiple joint fusions, usually commencing in the hands, conductive deafness, and characteristic facial features, including a broad, tubular-shaped nose and a thin upper vermilion and that has material basis in heterozygous mutation in the FGF9 gene on chromosome 13q12.

Associated genes (2):
- fgf9.L (fibroblast growth factor 9 L homeolog): implicated via orthology, IEA based on FGF9 (Hsa)
- fgf9.S (fibroblast growth factor 9 S homeolog): implicated via orthology, IEA based on FGF9 (Hsa)

Identifier: DOID:0081319
Synonyms: FGF9-RELATED CONDITION; SYNS3
Parent terms: is a multiple synostoses syndrome
